Gene set: GOMF_DOUBLE_STRANDED_DNA_EXODEOXYRIBONUCLEASE_ACTIVITY
Species: Homo sapiens
Database: MSigDB 2026.2.Hs, GO molecular function
Description: double-stranded DNA exodeoxyribonuclease activity
Exact source: GO:0008309

Members (7):
- EXO1 (exonuclease 1)
- RAD9A (RAD9 checkpoint clamp component A)
- APEX1 (apurinic/apyrimidinic endodeoxyribonuclease 1)
- APEX2 (apurinic/apyrimidinic endodeoxyribonuclease 2)
- FEN1 (flap structure-specific endonuclease 1)
- TREX1 (three prime repair exonuclease 1)
- TREX2 (three prime repair exonuclease 2)
